Organism: Homo sapiens
Source: Harmonizome dataset DisGeNET Gene-Disease Associations
Set type: disease
Association: gene-disease associations curated from genetic association studies
Measurement: genetic association by data aggregation from genome-wide association and other genetic association studies

Genes (54):
GJA1, FLNA, FOXF2, ACE, TAMM41, BRAF, GLI1, IL1B, ACVR1, EVC2, LONP1, CEP120, DYNC2LI1, MAP3K7, FOXP1, AUTS2, GLI3, NR2F2, CRELD1, KAT6B, IFT88, RAF1, EVC, ACVR2B, CCDC22,
GDF1, MTR, WASHC5, IFT27, NEXMIF, HEY2, TBX1, MDM4, EGF, DHCR7, SHF, NKX2-5, BMPR1A, SLC19A1, GATA4, MKS1, TBX5, NFATC1, CHDH, ZIC3, CHD7, GATA6, NEK1, MMP21, FANCB,
VEGFA, CFC1, PTPN11, FOXF1

Set: Atrioventricular Canal Defect
Link: https://www.disgenet.org/browser/0/1/0/C1389016
